Organism: Mus musculus
Source: Gene Ontology annotations
Aspect: biological process
Evidence codes: IBA biological aspect of ancestor; ISO sequence orthology; ISS sequence or structural similarity

Genes annotated directly (1):
- Stag3 (STAG3 cohesin complex component): involved in, ISS; IBA; ISO

GO term: establishment of meiotic sister chromatid cohesion
The process in which the sister chromatids of a replicated chromosome become joined along the entire length of the chromosome during S phase during a meiotic cell cycle.
Identifier: GO:0034089
Parent terms: is a establishment of sister chromatid cohesion; part of meiotic sister chromatid cohesion
